Organism: Caenorhabditis elegans
Source: Gene Ontology annotations
Aspect: biological process
Evidence codes: IBA biological aspect of ancestor

Genes annotated directly (3):
- wnk-1 (Serine/threonine-protein kinase WNK): involved in, IBA
- abts-3 (Bicarbonate transporter-like transmembrane domain-containing protein): involved in, IBA
- abts-2 (Bicarbonate transporter-like transmembrane domain-containing protein): involved in, IBA

Further genes annotated to more specific terms (118):
- abtm-1 (ABC transmembrane type-1 domain-containing protein;Iron-sulfur clusters transporter ABCB7, mitochondrial)
- abts-1 (Anion exchange protein)
- aco-1 (Cytoplasmic aconitate hydratase)
- atp-1 (ATP synthase subunit alpha, mitochondrial)
- calm-1 (EF-hand domain-containing protein)
- catp-1 (Cation-transporting P-type ATPase N-terminal domain-containing protein)
- catp-2 (Cation-transporting P-type ATPase N-terminal domain-containing protein)
- catp-3 (Cation-transporting P-type ATPase N-terminal domain-containing protein)
- catp-4 (Sodium/potassium-transporting ATPase subunit alpha)
- catp-5 (Cation-transporting ATPase;Cation-transporting ATPase catp-5)
- catp-6 (Cation-transporting ATPase 13A3;Cation-transporting P-type ATPase N-terminal domain-containing protein;putative cation-transporting ATPase catp-6)
- catp-7 (Cation-transporting ATPase)
- catp-8 (putative manganese-transporting ATPase catp-8)
- ccdc-47 (PAT complex subunit CCDC47)
- cdf-1 (Cation diffusion facilitator family protein 1;Zinc transporter 1)
- cisd-1 (CDGSH iron-sulfur domain-containing protein 2 homologue;Iron-binding zinc finger CDGSH type domain-containing protein)
- cln-3.1 (Battenin)
- cln-3.2 (Battenin)
- cnnm-1 (Metal transporter cnnm-1)
- cnnm-2 (Metal transporter cnnm-2)
- cnnm-3 (Metal transporter cnnm-3)
- cnnm-4 (Metal transporter cnnm-4)
- cnnm-5 (Metal transporter cnnm-5)
- crt-1 (Calreticulin)
- csq-1 (Calsequestrin)
- cutc-1
- eat-6 (Sodium/potassium-transporting ATPase subunit alpha)
- emre-1 (Essential MCU regulator, mitochondrial)
- F02E9.1 (Vacuolar ATPase assembly protein VMA22)
- F22B5.10 (Calcium load-activated calcium channel homolog)
- frh-1 (Frataxin, mitochondrial)
- ftn-1 (Ferritin)
- ftn-2 (Ferritin)
- glrx-3 (Glutaredoxin 3)
- gphr-1 (Golgi pH regulator)
- gphr-2 (Golgi pH regulator)
- hizr-1 (High zinc activated nuclear receptor protein)
- hop-1 (Presenilin hop-1)
- iscu-1 (NIF system FeS cluster assembly NifU N-terminal domain-containing protein)
- K09A9.6 (Aspartyl/asparaginy/proline hydroxylase domain-containing protein)
- M02D8.3 (uncharacterized protein)
- mca-1 (Plasma membrane calcium-transporting ATPase mca-1)
- mca-2 (Calcium-transporting ATPase)
- mca-3 (Calcium-transporting ATPase)
- mcu-1 (Calcium uniporter protein, mitochondrial)
- micu-1 (Calcium uptake protein 1 homolog, mitochondrial)
- micu-3 (EF-hand domain-containing protein)
- ncx-10 (Sodium/calcium exchanger membrane region domain-containing protein)
- ncx-2 (Calx-beta domain-containing protein;Sodium/calcium exchanger membrane region domain-containing protein)
- ncx-3 (Calx-beta domain-containing protein)
- ncx-4 (Sodium/calcium exchanger membrane region domain-containing protein)
- ncx-5 (Sodium/calcium exchanger membrane region domain-containing protein)
- ncx-6 (Putative sodium/calcium exchanger 6)
- ncx-7 (Putative sodium/calcium exchanger 7)
- ncx-8 (Sodium/calcium exchanger membrane region domain-containing protein)
- ncx-9 (Mitochondrial sodium/calcium exchanger protein)
- nhx-1 (Sodium/hydrogen exchanger)
- nhx-2 (Na(+)/H(+) exchanger protein 2)
- nhx-3 (putative Na(+)/H(+) antiporter nhx-3)
- nhx-5 (Sodium/hydrogen exchanger)
- nhx-6 (Sodium/hydrogen exchanger)
- nhx-9 (putative Na(+)/H(+) antiporter nhx-9)
- nkb-1 (Sodium/potassium-transporting ATPase subunit beta-1)
- nkb-2 (Sodium/potassium-transporting ATPase subunit beta)
- nkb-3 (Sodium/potassium-transporting ATPase subunit beta;putative sodium/potassium-transporting ATPase subunit beta-3)
- ooc-3 (Chloride channel CLIC-like protein 1)
- pbo-4 (Na(+)/H(+) exchanger protein 7)
- pdfr-1 (Calcitonin receptor-like protein 1)
- pdzd-8 (PDZ Domain containing)
- pept-1 (Peptide transporter family 1)
- pmr-1 (Calcium-transporting ATPase)
- rab-14 (Ras-related protein Rab-14)
- ril-2 (RNAi-Induced Longevity)
- sca-1 (Calcium-transporting ATPase)
- sco-1 (Thioredoxin domain-containing protein)
- sel-12 (Presenilin sel-12)
- slc-30A5 (Proton-coupled zinc antiporter SLC30A5)
- slc-30A9 (Proton-coupled zinc antiporter SLC30A9, mitochondrial)
- smf-1 (NRAMP-like transporter smf-1)
- smf-2 (NRAMP-like transporter smf-2)
- smf-3 (NRAMP-like transporter smf-3)
- snpn-1 (SNAPIN protein homolog)
- spe-4 (Presenilin spe-4)
- spe-41 (Transient receptor ion channel domain-containing protein)
- spe-5 (V-type proton ATPase subunit B 2)
- stim-1 (Stromal interaction molecule 1)
- T07A9.12 (uncharacterized protein)
- T12D8.10 (BolA family protein)
- tag-65 (CID domain-containing protein)
- trp-1 (Transient receptor ion channel domain-containing protein;Transient-receptor-potential-like protein)
- trp-2 (Transient receptor ion channel domain-containing protein)
- unc-32 (V-type proton ATPase 116 kDa subunit a 1)
- unc-68 (Ryanodine receptor)
- unc-80 (Protein unc-80)
- vha-1 (V-type proton ATPase 16 kDa proteolipid subunit c 1)
- vha-12 (V-type proton ATPase subunit B 1)
- vha-13 (V-type proton ATPase catalytic subunit A)
- vha-14 (V-type proton ATPase subunit D)
- vha-15 (putative V-type proton ATPase subunit H 2)
- vha-16 (V-type proton ATPase subunit)
- vha-18 (putative V-type proton ATPase subunit H 1)
- vha-19 (V-type proton ATPase subunit S1)
- vha-2 (V-type proton ATPase 16 kDa proteolipid subunit c 3)
- vha-20 (Renin receptor-like C-terminal transmembrane spanning segment domain-containing protein)
- vha-5 (V-type proton ATPase 116 kDa subunit a 2)
- vha-6 (V-type proton ATPase 116 kDa subunit a 3)
- vha-7 (V-type proton ATPase 116 kDa subunit a 4)
- vha-9 (putative V-type proton ATPase subunit F)
- W01A8.8 (DUF19 domain-containing protein)
- Y41E3.8 (Glycine Rich Secreted Protein)
- Y54F10AL.1 (GDT1 family protein)
- Y92H12A.5 (tRNA (32-2'-O)-methyltransferase regulator THADA)
- zipt-13 (Zrt (ZRT), Irt- (IRT-) like Protein Transporter)
- zipt-15 (Zinc transporter ZIP8)
- zipt-16 (Zrt (ZRT), Irt- (IRT-) like Protein Transporter)
- zipt-17 (Zrt (ZRT), Irt- (IRT-) like Protein Transporter)
- zipt-7.1 (Zinc transporter zipt-7.1)
- zipt-7.2 (Zinc transporter zipt-7.2)

GO term: monoatomic ion homeostasis
Any process involved in the maintenance of an internal steady state of monoatomic ions within an organism or cell. Monatomic ions (also called simple ions) are ions consisting of exactly one atom.
Identifier: GO:0050801
Parent terms: is a chemical homeostasis
Child terms with annotated genes: intracellular monoatomic ion homeostasis (105); monoatomic cation homeostasis (118)
